Organism: Homo sapiens
Source: Probes & Drugs

Targets (6):
- ADRA1A (adrenoceptor alpha 1A): biochemical pActivity 4.96
- ADRA1B (adrenoceptor alpha 1B): biochemical pActivity 4.96
- ADRA1D (adrenoceptor alpha 1D): biochemical pActivity 4.96
- ADRA2B (adrenoceptor alpha 2B): biochemical pActivity 7.39; cellular pActivity 7.19
- ADRA2A (adrenoceptor alpha 2A): biochemical pActivity 7.39; cellular pActivity 7.19
- ADRA2C (adrenoceptor alpha 2C): biochemical pActivity 7.39; cellular pActivity 7.19

Compound: UK-41511
